Organism: Homo sapiens
Source: miEAA, NPInter precursor

microRNAs (2):
- hsa-mir-206
- hsa-mir-6766

microRNA set: NONHSAG028385
